# cyclic pyranopterin monophosphate synthase activity

Organism: Mus musculus
Source: Gene Ontology annotations
Aspect: molecular function
Evidence codes: IBA biological aspect of ancestor; IEA electronic annotation; IMP mutant phenotype; ISO sequence orthology; ISS sequence or structural similarity

Catalysis of the reaction: (8S)-3',8-cyclo-7,8-dihydroguanosine 5'-triphosphate = cyclic pyranopterin phosphate + diphosphate.

Genes annotated directly (1):
- Mocs1 (molybdenum cofactor synthesis 1): enables, IMP PMID:17236133; IEA; ISO; ISS; 1 more

Identifier: GO:0061799
Parent terms: is a phosphorus-oxygen lyase activity
